Top 500 down genes for SARS-CoV-2 infection Day 21 in ferret right caudal lung from GSE160824
Homo sapiens, Enrichr library COVID-19 Related Gene Sets 2021

Study: GSE160824
Set type: gene sets from coronavirus studies: infection signatures, host interactors and screen hits
Resource: https://maayanlab.cloud/covid19/

Genes (462):
AAK1, ABI2, ABI3BP, ABLIM3, ACACB, ACE, ACVR2B, ADAMTS17, ADCY9, ADGRL4, ADNP, AFAP1L2, AFF1, AKAP12, AKAP6, AMER2, ANGPTL2, ANGPTL4, ANKRD17, ANTXR1, AOC3, AP2B1, APLP2, ARHGAP17, ARHGAP21,
ARHGAP29, ARHGAP42, ARHGEF15, ARHGEF6, ARID5B, ARIH1, ASAP1, ASAP2, ASPA, ASPN, ASXL1, ASXL2, ATE1, ATF7, ATP2A2, ATP2B4, ATRN, ATXN2, ATXN7, BEND7, BGN, BMPER, BPTF, BRAF, BTRC,
C1QTNF7, C7, CACHD1, CACNA1D, CACNA2D1, CACNB2, CAMSAP2, CARD6, CASS4, CBFA2T2, CBX5, CCND2, CD109, CD38, CDC42BPA, CDH6, CDK6, CDON, CDS2, CELF2, CHD8, CHL1, CLASP1, CLIC4, CNNM2,
CNOT4, COBLL1, COL15A1, COL1A2, COL3A1, COL6A3, COL6A5, COLGALT2, CPEB3, CPEB4, CPT1A, CREB3L2, CREB5, CSNK1G1, CTCF, CTDSP2, CTNND1, CYFIP1, DCAF7, DCHS2, DDR2, DENND2A, DGKH, DIAPH1, DKK3,
DLC1, DPY19L3, DPYSL2, DPYSL3, DROSHA, DSP, DUSP3, ECM1, EIF1, EIF4EBP2, EIF4G2, ELK3, ELK4, ENPEP, EPAS1, EPG5, EPHA3, EPHA5, EPHX1, EPS15, ERC1, EREG, ERLIN2, ETV1, EYA3,
FAF2, FAM120C, FAM13C, FAM168A, FAM219A, FAT1, FAT3, FAT4, FBN1, FBXL20, FBXL7, FBXO30, FBXO32, FBXO8, FCHO2, FGD6, FGFR1, FILIP1, FKBP1A, FLI1, FMOD, FN1, FNDC1, FNDC3B, FOXJ2,
FOXJ3, FOXO1, FREM1, FRMD3, FRS2, FRY, FSTL1, GABRA2, GANC, GAPVD1, GATA6, GDA, GFRA1, GLG1, GLI3, GPC4, GPC6, GPHN, GPR63, GRIA3, GSK3B, GUCY1A2, GXYLT2, HECTD4, HEG1,
HELB, HGSNAT, HHIP, HIVEP1, HIVEP2, HMBOX1, HS2ST1, HSD11B1, HUWE1, IDS, IGF1R, IGFBP5, IKZF4, INSR, ISM1, ITGA1, ITGA6, ITGA8, ITGA9, ITIH5, JMY, KCNJ3, KCNT2, KDM3B, KDM5B,
KDM6A, KDR, KIAA1217, KLF11, KLF12, KLF3, KLF7, KLHL15, KMT2A, KMT2C, KMT2E, KPNB1, LAMA3, LAMA4, LAMC1, LATS1, LATS2, LDB3, LDLRAD3, LEPR, LEPROT, LEPROTL1, LIMCH1, LNPEP, LPP,
LRCH2, LRIG2, LRP6, LTBP1, LUM, MAMDC2, MAML2, MAP1A, MAP2, MAP4, MAPK1IP1L, MAPRE2, MAST4, MBD5, MCUR1, MED13L, MED14, MMP16, MMP2, MN1, MOB3B, MTMR10, MTMR12, MTSS1, MTUS1,
MYCT1, MYO1D, NAV1, NAV2, NCALD, NCAPH, NCOA1, NCOA2, NCOA5, NDNF, NEB, NEBL, NEDD4, NEMP1, NF1, NFIA, NFIB, NID1, NPAT, NPNT, NR1D2, NR2C2, NR2F2, NR3C1, NR3C2,
NREP, NRP1, NUP160, OGN, OLFML2A, OPCML, PAFAH1B1, PAG1, PALLD, PARD6B, PBX1, PCDH9, PDCD6IP, PDE5A, PDGFRA, PDS5B, PDZD2, PDZRN4, PEAK1, PGAP1, PHEX, PIEZO2, PLCB1, PLCE1, PLD5,
PLEKHG1, PLEKHH2, PLXDC2, PMEPA1, PNN, PODXL, PPM1E, PPP1R12B, PPP1R3C, PPP2R5E, PPP3R1, PRELP, PRICKLE2, PRKCA, PRKG1, PROSER1, PROX1, PRRC1, PRRC2C, PRTG, PSD3, PTCH1, PTGES3, PTP4A1, PTPN14,
PTPN21, PTPRG, PUM1, QRFPR, QSER1, R3HDM1, RAB14, RAD21, RALGAPA2, RALGAPB, RAPH1, RASGRP3, RASSF9, RBMS2, RBMS3, RECK, RERE, REV3L, RFWD3, RIN2, RNF111, RNF152, RNF38, ROBO2, ROS1,
RPRD2, RTF1, SCAF4, SEC24B, SEMA6A, SERTAD2, SETD2, SETD7, SETDB1, SF1, SGCB, SGCD, SGIP1, SH3D19, SH3RF1, SIMC1, SIN3A, SLC26A7, SLC29A1, SLC30A1, SLC35B4, SLC8A1, SLCO2A1, SLIT2, SLIT3,
SMC1A, SMG7, SMNDC1, SNED1, SOS1, SOSTDC1, SOX7, SP1, SPAG9, SPARC, SPATA6, SPECC1L, SPEN, SPON1, SPRED2, SPRY1, SPRY4, SRGAP1, SULT1E1, SV2C, SVEP1, SYNPO2, TAB3, TANC2, TAOK1,
TBX4, TCAF1, TCF7L2, TEAD1, TEX14, TGFBR2, TGFBR3, THBD, THBS1, TIAL1, TIMP2, TIMP3, TJP1, TMCC3, TMED8, TMEM200A, TMEM26, TMOD2, TNFRSF19, TNKS, TNRC6B, TPGS2, TRAK1, TRAK2, TSHZ3,
TSPAN7, TSPYL1, TTBK2, TULP4, TXNIP, UBE2H, UBE4B, UBN2, UBQLN2, UGDH, USP31, USP37, USP9X, VCL, VGLL3, VGLL4, WASF3, WASL, WDR26, WIF1, WIPF2, WNK1, WNT2, XPNPEP2, XPNPEP3,
YLPM1, ZBED6, ZBTB20, ZC2HC1A, ZC3H11A, ZFHX3, ZFP36L1, ZNF366, ZNF385D, ZNF462, ZNF532, ZNF652
